neuron projection arborization
Bos taurus, Gene Ontology annotations

The process in which the anatomical structures of a neuron projection are generated and organized into branches. A neuron projection is any process extending from a neural cell, such as axons or dendrites.

Identifier: GO:0140058
Synonyms: neurite arborization; neurite branching; neuron projection branching
Parent terms: is a neuron projection morphogenesis
Child terms with annotated genes: dendrite arborization (3); axon arborization (1)
Aspect: biological process
Evidence codes: IEA electronic annotation

Genes annotated directly (2):
- LRP2 (LDL receptor related protein 2): involved in, IEA
- TUBA1A (tubulin, alpha 1a): involved in, IEA

Further genes annotated to more specific terms (4):
- TAOK2 (TAO kinase 2)
- PTN (pleiotrophin)
- SSNA1 (SS nuclear autoantigen 1)
- ZNF365 (zinc finger protein 365)
